# Superior central nucleus raphe, lateral part

Organism: Mus musculus
Source: Enrichr library Allen Brain Atlas
Set type: genes expressed above or below the brain average in a brain structure
Resource: http://www.brain-map.org/

Up-regulated or higher (301):
Cdh8, Eif2b3, Sh2d1a, Tbx21, Stard4, Trappc5, Slc16a9, Cdh23, Pou2af3, Pdlim2, Gjd4, Nr1h4, Gata3, Dcst1, Ampd3, Bcat1, Ywhaq, Yars1, Glb1l, Mab21l1, Fgfr4, Rcan3, Dnlz, Fam124b, Corin,
Reg3a, S100a10, Elf4, Irx2, Vps18, B3gat3, Krtcap2, Dennd5a, St3gal3, Fan1, Hdac6, Oprd1, Nanog, En1, Lrrc49, Myom3, Sdf2, Ap2m1, Ddc, Sema4c, Ca3, Gpr37, Tmco1, Adamts2, Pdcd1,
Rnf152, Rmi1, Clcn5, Gigyf1, Rxrg, Aldh1a1, Runx1, Esyt1, Eef1d, Ermap, Pakap, Maob, Bard1, Pex14, Galm, Plek2, Mindy1, OR2T8, Tshz2, Pcsk4, Prkn, Nol7, Rgn, Ddx47, Slco3a1,
Chrna4, Akap8, Cygb, Rassf4, Rab11a, Spp1, Cryba2, Stard10, Rusc2, Ppm1n, Prr5l, Steap4, Nsun4, Tespa1, Slc7a13, Cyth2, Itgb5, Dok2, Cisd1, Crebzf, Raf1, Mpdu1, Agpat3, Ankrd24, Fam47c,
Crb1, Pfkfb2, Nsun6, Tff3, M6pr, Bckdhb, Cebpg, Sack1h, Psme1, Elovl1, Slc22a3, Sec24a, Ifit1, Ppcs, Galntl5, Otp, A1bg, Coq7, Hlx, Usp39, Iqcj, Tph2, Apba1, Rassf1, Chaf1b,
Slc17a8, Pgghg, Fam8a1, Etfa, Trmt112, Gfral, Ubl3, Pcbp3, Kctd9, Wwp2, Bap1, Lhx5, Sh2d7, Mrpl54, Slc6a4, Pafah1b3, Snrpd2, Fgd5, Clca2, Slbp, C14ORF166, Nup210, Tns1, Il1rapl2, Colgalt1,
Pgm3, Optn, Plb1, C10ORF10, Rragb, Zswim7, Slc18a2, Cgrrf1, Rad51ap1, Grb7, Hoxb8, Thumpd2, Smad5, Slc25a13, Ppp2r2b, Lims1, Pcmtd1, Zscan10, Rab30, Prss56, Slc6a1, Acrbp, Fggy, Epcam, Dip2c,
Adipor2, Fam184a, Pknox1, Ccdc120, Ptpn7, Ccndbp1, Vsnl1, B3gnt8, Amigo3, Gabrp, Ambn, Ube2j1, Lpar1, Gpha2, Ovgp1, Htr1a, Fam163a, Ntrk1, Ppm1a, Aurka, Hapln2, Slc10a4, Osbpl5, Rnf222, Serpinf1,
Ppil3, Gtpbp8, Eps8l1, Sirt4, Anln, Krt84, Clec4d, Crat, C2ORF72, Hcrtr1, Tubgcp3, Scarb1, Elf2, Ccdc78, Syt9, Chrm5, Lctl, Or4q3, F2rl2, Apoc2, ZNF384, Twist2, Get1, Cacybp, Bbs4,
Sox5, Fzd8, Spast, Ropn1l, Antkmt, Fam78b, Pdilt, Odf4, Mns1, Sptlc3, Uso1, Chrna5, Ppp1r16a, Mapk13, Utrn, Krt16, Tyrp1, Comtd1, Gls, Sfn, Copa, Pnma5, Pkd1l2, Gmps, Cstb,
Cds2, Pdgfrl, Amtn, Ca13, Col11a1, Ap3s2, Nrip2, Omp, Or1l8, Ube3a, Capza1, Snx6, Ermp1, Gch1, Med21, Fcf1, Msto1, Cd83, L1cam, Anxa4, Pcdhac1, Pdcd6, Aldoc, TAS2R7, Trim59,
Gabra6, Dtd1, Apln, Trim36, NAT6, Tssk4, Orai1, Spa17, Cog5, OR13C8, Xcl1, Glrb, Myom1, Fstl1, Ndufa2, Mrap2, Cish, Ssr1, Golga4, Agmat, Cys1, Gpc3, Insl6, Dnajc25, Cd69,
Vsx2

Down-regulated or lower (300):
Serpina10, Ddo, Septin12, Satl1, Chodl, Pfkfb1, Mgst1, Tnfaip8l2, Cdhr5, Pirt, Scgb3a2, Spin4, Rasl10a, Sost, Ccr5, Saxo2, Kctd13, Mob3c, Or1d2, Arl5b, C1ORF112, Odad2, Erp27, Diaph3, Kcne5,
Polr1f, Dhrs7b, Frat2, Atl2, Tagln2, Ppie, Slco2b1, Noc4l, B3gat2, Or52j3, Dnajc5b, Chrng, Pkd2, Xylb, Klk12, Rbp3, Scube1, Qrfp, Dpep1, Susd3, Stk26, Kcnh6, Dgki, Pus3, Fam98a,
Tm9sf1, Atp4b, Hycc1, Icam5, Gins2, Lyl1, Epsti1, Doc2b, Fbxo6, Dytn, Gmeb2, Ccdc154, Chdh, C1qtnf2, Glrx2, Gnrh1, Lsm1, Lrrc8b, Spz1, Stox1, Prkaa2, C4ORF33, Tent5b, Lrguk, Slco4c1,
Gpr15, Ercc8, Met, Capg, Eapp, Lenep, Erlin2, Dbx2, Prrg1, Lcp2, Rrp9, Ttc16, Tmem212, Itprid1, Phex, Dcaf1, Krt34, Tspan15, Lta, Naglu, Mmp20, Ms4a2, Mmp8, Cd209b, Manbal,
Guca2a, Tfap2b, Cbfa2t3, Dhx8, Pla2r1, Il23a, Ccdc122, Sorcs2, Krcc1, Oca2, Asgr2, C1ORF234, Vwa3b, Cyb5d2, Rab17, Adam21, Rnf5, Insm1, Slamf6, Apoa1, C19ORF67, Calhm6, Zfp46, Gja3, Mak16,
Rasal3, Shbg, Cox18, Vegfc, Asb17, Pcca, Atp6v1g3, Glce, Rgmb, C16ORF46, Ppil4, Pck2, Unc13c, Zfp287, Serpinb9, Cpa2, Itgal, Hoxd3, Fcrl5, Troap, C7ORF62, Dbf4, Il7, C19ORF40, Nat14,
Cdx1, Zp2, C8a, Npm3, Prelid2, Grxcr1, Tomm40, Ccdc148, Alkbh7, Gfer, Mstn, Trim65, Sun5, Sil1, Cldn6, Spag8, Map3k15, Mcoln2, Nek11, Rccd1, ZNF226, Pcdhga5, FAM90A1, Zdhhc18, C2ORF49,
Cox7a1, Or5ar1, Pik3r6, Hpd, Tram1, Tpd52l1, C2, Rtkn2, Zfp629, Plekhh2, Eya2, Tdrd6, Cd84, Ccdc33, Fbxo48, Zfp335, Crb2, Xpa, Gpat2, Hnrnpa2b1, Itgb3, Mier2, Smo, Tmem37, Prnd,
Dscc1, Scube2, C1ORF53, Pde7b, Pde8b, Mmp28, Serinc4, Il17rd, Vsig4, OR51T1, Nalcn, Scamp2, Scgb1a1, Zfp638, Ano7, Pfn4, Cyp2r1, Adamts13, Pcdhga6, Pcgf5, Map3k5, Med25, H2az2, Septin8, Lyg2,
Spink5, Gpr135, Wfdc9, Grap, ZNF705A, Rbm22, Nkd1, Zpld1, Oxnad1, Zbtb37, Ccdc73, Cd14, Lrg1, Ms4a1, Cabp5, Orc4, Kcnk5, Gpr63, Plec, Ctsw, Tgm1, Mcub, TP63, Cysltr2, Cbfb,
Ltbr, Cd36, Mtnr1b, Acr, Ednrb, Upp2, Or6f1, Sycp2, Krt39, Ccdc12, Mmrn1, Serpina7, Bicdl2, Rasl11b, Tnfrsf18, Bfsp2, Depdc1a, Hacl1, Taf8, P4ha3, Taf1c, Ska1, Enam, Catsperb, Krtdap,
Tex101, Usp26, Lpar4, Serpina6, Errfi1, TMEM110-MUSTN1, Nlrp3, Ttc24, Megf10, Ttc36, Hsf5, Tmem239, Foxo1, Aadacl4, Tbx19, Gsto2, C11ORF49, Pcdha12, Rab4b, Pcdha7, Slc4a5, Med6, Por, Mmp10, Slc25a47
